Dysgenesis of the hypothalamus
Homo sapiens, Human Phenotype Ontology gene annotations

Structural abnormality of the hypothalamus related to defective development.

Identifier: HP:0025098
Synonyms: Hypothalamic dysgenesis
Parent terms: is a Abnormal hypothalamus morphology

Genes with this phenotype in their diseases (1):
- TBC1D32 (TBC1 domain family member 32): Alsahan-Harris syndrome (OMIM:621307, 2/7)
